Organism: Homo sapiens
Source: miEAA, miRWalk GO mature

microRNAs (29):
hsa-miR-155-5p, hsa-miR-34a-5p, hsa-miR-30c-5p, hsa-let-7d-5p, hsa-miR-375-3p, hsa-miR-26b-5p, hsa-miR-98-5p, hsa-miR-374b-5p, hsa-miR-10a-5p, hsa-miR-1301-3p, hsa-miR-484, hsa-miR-192-5p, hsa-miR-1-3p, hsa-miR-15b-5p, hsa-miR-423-3p, hsa-miR-361-5p, hsa-miR-122-5p, hsa-miR-16-5p, hsa-miR-124-3p, hsa-miR-29c-3p, hsa-miR-29a-3p, hsa-miR-218-5p, hsa-miR-335-5p, hsa-miR-30a-5p, hsa-miR-204-5p,
hsa-miR-24-3p, hsa-miR-671-5p, hsa-miR-25-3p, hsa-miR-937-3p

microRNA set: GO0010288 response to lead ion
